Organism: Homo sapiens
Source: Harmonizome dataset CTD Gene-Chemical Interactions
Set type: chemical
Association: gene-chemical associations by manual literature curation
Measurement: association by literature curation

Genes (40):
- ADIPOQ (adiponectin, C1Q and collagen domain containing)
- BAX (BCL2 associated X, apoptosis regulator)
- BCL2 (BCL2 apoptosis regulator)
- CASP3 (caspase 3)
- CASP7 (caspase 7)
- CASP8 (caspase 8)
- CCND1 (cyclin D1)
- CCNE1 (cyclin E1)
- CDK2 (cyclin dependent kinase 2)
- CDK4 (cyclin dependent kinase 4)
- CDKN1A (cyclin dependent kinase inhibitor 1A)
- CRP (C-reactive protein)
- CTSD (cathepsin D)
- CYP1A1 (cytochrome P450 family 1 subfamily A member 1)
- CYP2B6 (cytochrome P450 family 2 subfamily B member 6)
- CYP3A5 (cytochrome P450 family 3 subfamily A member 5)
- DRD1 (dopamine receptor D1)
- DRD2 (dopamine receptor D2)
- EDN1 (endothelin 1)
- GAL (galanin and GMAP prepropeptide)
- GSR (glutathione-disulfide reductase)
- GUSB (glucuronidase beta)
- HSPD1 (heat shock protein family D (Hsp60) member 1)
- ICAM1 (intercellular adhesion molecule 1)
- INS (insulin)
- JAK2 (Janus kinase 2)
- LEP (leptin)
- MTF1 (metal regulatory transcription factor 1)
- NOS3 (nitric oxide synthase 3)
- OLR1 (oxidized low density lipoprotein receptor 1)
- PPBP (pro-platelet basic protein)
- RB1 (RB transcriptional corepressor 1)
- REN (renin)
- RETN (resistin)
- SELP (selectin P)
- SMAD2 (SMAD family member 2)
- SMAD4 (SMAD family member 4)
- SOD1 (superoxide dismutase 1)
- TGFB1 (transforming growth factor beta 1)
- TNF (tumor necrosis factor)

Set: Amlodipine
A fully substituted dialkyl 1,4-dihydropyridine-3,5-dicarboxylate derivative, which is used for the treatment of hypertension, chronic stable angina and confirmed or suspected vasospastic angina. (Chemical Entities of Biological Interest Ontology, CHEBI_2668)
Link: http://ctdbase.org/detail.go?type=chem&acc=D017311
